Organism: Drosophila melanogaster
Source: Gene Ontology annotations
Aspect: molecular function
Further genes annotated only to more specific terms: 429
Evidence codes: IBA biological aspect of ancestor; IDA direct assay; IEA electronic annotation; ISM sequence model; ISS sequence or structural similarity; NAS non-traceable author statement

Genes annotated directly (43):
- Abd-B (Abdominal B): enables, IDA PMID:22005458
- Adf1 (Adh transcription factor 1): enables, IDA PMID:32015391
- Asciz (ASCIZ zinc finger protein): enables, IEA; IBA
- bin (biniou): enables, IDA PMID:22378636
- Caf1-55 (Chromatin assembly factor 1, p55 subunit): enables, IDA PMID:30208321
- Camta (Calmodulin-binding transcription activator): enables, IDA PMID:11925432; IDA PMID:17537720
- CHES-1-like (Checkpoint suppressor 1-like): enables, IDA PMID:22378636
- ci (cubitus interruptus): enables, IDA PMID:20226779
- CSN4 (COP9 signalosome subunit 4): enables, IDA PMID:17251548
- ct (cut): enables, IDA PMID:9774673
- CTCF (CTCF): enables, IDA PMID:25368383
- Dref (DNA replication-related element factor): enables, IDA PMID:16962096; IDA PMID:17888422; IDA PMID:18511465
- EcR (Ecdysone receptor): enables, IDA PMID:7882975
- erm (earmuff): enables, IDA PMID:28245922
- fd3F (forkhead domain 3F): enables, IDA PMID:22698283
- ftz-f1 (ftz transcription factor 1): enables, IDA PMID:21832074
- Hers (Histone gene-specific Epigenetic Repressor in late S phase): enables, IDA PMID:22365829; IBA
- Ino80 (INO80 complex subunit): enables, IDA PMID:20545766
- jigr1 (jing interacting gene regulatory 1): enables, ISM PMID:16648585
- jumu (jumeau): enables, IDA PMID:22378636
- lz (lozenge): enables, IDA PMID:17418114
- mael (maelstrom): enables, IDA PMID:19758565; IBA
- mrt (martik): enables, IDA PMID:30208321
- msl-1 (male-specific lethal 1): enables, IDA PMID:23084835
- MTF-1 (Metal response element-binding Transcription Factor-1): enables, IDA PMID:21870250
- Nf-YA (Nuclear factor Y-box A): enables, IDA PMID:23470843
- Nf-YB (Nuclear factor Y-box B): enables, IDA PMID:23470843
- nub (nubbin): enables, IDA PMID:24010524; IEA
- p53 (p53): enables, IDA PMID:25453105; IEA
- pnt (pointed): enables, IDA PMID:28245922
- pzg (putzig): enables, IDA PMID:30208321; IBA
- Rbf (Retinoblastoma-family protein): enables, IDA PMID:17251548
- Rbf2 (Retinoblastoma-family protein 2): enables, IDA PMID:17251548
- Rbfox1 (RNA-binding Fox protein 1): enables, IDA PMID:20226779
- retn (retained): enables, IDA PMID:9774673
- sd (scalloped): enables, IDA PMID:18258486
- sna (snail): enables, IDA PMID:24402316
- srp (serpent): enables, IDA PMID:17418114
- Taf2 (TBP-associated factor 2): enables, IBA; IEA
- Tbp (TATA binding protein): enables, IDA PMID:7600579
- usp (ultraspiracle): enables, IDA PMID:7882975
- vvl (ventral veins lacking): enables, IEA
- zld (zelda): enables, IDA PMID:18931655

Genes annotated directly: enables, IBA (21):
- ash2 (absent, small, or homeotic discs 2)
- Atac3 (Ada2a-containing complex component 3)
- CG10366 (uncharacterized protein)
- CG10669 (uncharacterized protein)
- CG1603 (uncharacterized protein)
- CG18011 (uncharacterized protein)
- CG6254 (uncharacterized protein)
- CG6689 (uncharacterized protein)
- CG7368 (uncharacterized protein)
- CG9932 (uncharacterized protein)
- E(var)3-9 (Enhancer of variegation 3-9)
- ebi (ebi)
- htk (hat-trick)
- kmg (kumgang)
- mld (molting defective)
- Mnn1 (Menin 1)
- per (period)
- Prdm13 (PR/SET domain 13)
- rgr (regular)
- sov (small ovary)
- ss (spineless)

Genes annotated directly: enables, ISS (41):
CG9215, CG10321, CG30431, CG2889, CG10147, CG11695, CG17359, CG4424, CG10431, CG4730, CG12942, Hinfp, CG2712, CG4318, CG17328, CG14667, Nnk, CG17801, CG31365, CG7963, CG4854, CG12391, CG31388, CG11696, CG6791,
CG10654, Zaf1, kipf, CG18764, CG7101, CG2202, CG3032, CG6813, CG8319, CG17612, CG14711, CG31441, CG17806, CG1647, CG17803, idc

Genes annotated directly: enables, ISS; IBA (7):
CG12219, CG4707, CG30020, CG8388, CG15073, CG18476, CG4282

Complexes and other annotated entities (1):
- CCAAT-binding factor complex: enables, NAS PMID:17216611

GO term: transcription cis-regulatory region binding
Binding to a specific sequence of DNA that is part of a regulatory region that controls transcription of that section of the DNA. The transcribed region might be described as a gene, cistron, or operon.
Identifier: GO:0000976
Synonyms: transcription regulatory region sequence-specific DNA binding
Parent terms: is a transcription regulatory region nucleic acid binding; is a sequence-specific double-stranded DNA binding
Child terms with annotated genes: RNA polymerase II transcription regulatory region sequence-specific DNA binding (477); cis-regulatory region sequence-specific DNA binding (394); RNA polymerase III transcription regulatory region sequence-specific DNA binding (8); mitochondrial promoter sequence-specific DNA binding (2); core promoter sequence-specific DNA binding (17); transcription termination site sequence-specific DNA binding (1); RNA polymerase I transcription regulatory region sequence-specific DNA binding (2); purine-rich negative regulatory element binding (1)
